GO term: ruffle
Species: Mus musculus
Database: Gene Ontology annotations
Description: Projection at the leading edge of a crawling cell; the protrusions are supported by a microfilament meshwork.
Identifier: GO:0001726
Parent terms: is a plasma membrane bounded cell projection; part of cell leading edge
Child terms with annotated genes: ruffle membrane (103)
Aspect: cellular component
Evidence codes: IBA biological aspect of ancestor; IDA direct assay; IEA electronic annotation; IMP mutant phenotype; IPI physical interaction; ISA sequence alignment; ISO sequence orthology; ISS sequence or structural similarity; TAS traceable author statement

Genes annotated directly (60):
- Als2 (alsin Rho guanine nucleotide exchange factor): located in, IDA PMID:15033976
- Frmd4b (FERM domain containing 4B): located in, IPI with Cyth3 PMID:11445584
- Lcp1 (lymphocyte cytosolic protein 1): located in, IDA (part of microglial cell) PMID:14756805; ISO
- Bcar1 (breast cancer anti-estrogen resistance 1): located in, ISS; ISO
- Mtss2 (MTSS I-BAR domain containing 2): located in, IDA PMID:18413296; IEA
- Rasa1 (RAS p21 protein activator 1): located in, IDA (part of macrophage; part of bone marrow) PMID:15860730
- Atp6v1b2 (ATPase, H+ transporting, lysosomal V1 subunit B2): located in, IDA (part of osteoclast) PMID:22467241
- Aif1 (allograft inflammatory factor 1): located in, IDA (part of microglial cell) PMID:14756805
- Eps8l1 (EPS8 signaling adaptor L1): located in, ISA PMID:14565974
- Pdgfrb (platelet derived growth factor receptor, beta polypeptide): located in, IDA PMID:26437238
- Nf2 (neurofibromin 2): located in, IDA PMID:9563848
- Lima1 (LIM domain and actin binding 1): located in, IDA PMID:17875928; IEA; ISO
- Bloc1s6 (biogenesis of lysosomal organelles complex-1, subunit 6, pallidin): is active in, IDA PMID:19116644
- Rock1 (Rho-associated coiled-coil containing protein kinase 1): located in, IDA PMID:16741948; IEA
- Tln1 (talin 1): located in, IEA; ISS
- Cit (citron): located in, IDA PMID:12781320
- Pdpn (podoplanin): located in, IDA PMID:10574709
- Cobl (cordon-bleu WH2 repeat): is active in, IBA | located in, IDA PMID:17956734; IEA
- Pak1 (p21 (RAC1) activated kinase 1): located in, ISS; ISO
- Inpp5k (inositol polyphosphate 5-phosphatase K): is active in, IBA | located in, ISS; IEA; ISO PMID:12536145
- Pdlim7 (PDZ and LIM domain 7): located in, IDA PMID:15946664
- Sh2b1 (SH2B adaptor protein 1): located in, TAS PMID:11786545
- Cyth3 (cytohesin 3): located in, IPI with UniProtKB:Q902B1 PMID:11445584
- Layn (layilin): located in, ISS
- Cspg4 (chondroitin sulfate proteoglycan 4): located in, IDA PMID:26437238
- Myo9b (myosin IXb): is active in, IBA | located in, IDA PMID:17314409; ISO
- Eps8l2 (EPS8-like 2): located in, ISO PMID:14565974
- Tesc (tescalcin): located in, IDA PMID:14661968
- Fscn1 (fascin actin-bundling protein 1): is active in, IBA | located in, ISS; ISO; IEA
- Fgd2 (FYVE, RhoGEF and PH domain containing 2): located in, IDA PMID:18838382
- Fscn3 (fascin actin-bundling protein 3): is active in, IBA
- Arf6 (ARF GTPase 6): is active in, IBA | located in, IEA; ISO
- Appl1 (adaptor protein, phosphotyrosine interaction, PH domain and leucine zipper containing 1): located in, IDA PMID:25568335; IEA
- Rab5a (RAB5A, member RAS oncogene family): located in, IDA PMID:12446704; IDA PMID:21419809; IEA
- Nckap1 (NCK-associated protein 1): located in, IDA (part of vascular associated smooth muscle cell) PMID:27927633
- Rinl (Ras and Rab interactor-like): located in, IDA PMID:21419809; IEA
- Gas7 (growth arrest specific 7): located in, IDA PMID:11795944
- Appl2 (adaptor protein, phosphotyrosine interaction, PH domain and leucine zipper containing 2): located in, IDA PMID:25568335; IEA
- Wasf2 (WASP family, member 2): located in, IDA PMID:12446704
- Itgb1bp1 (integrin beta 1 binding protein 1): is active in, IBA | located in, IDA PMID:16741948; ISS; IEA; ISO
- Cttn (cortactin): located in, IDA PMID:10637315; IDA PMID:12913069; IEA
- Notch1 (notch 1): located in, ISS
- Arhgap1 (Rho GTPase activating protein 1): located in, IDA (part of macrophage; part of bone marrow) PMID:15860730
- Myo6 (myosin VI): is active in, IBA | located in, IEA; ISO
- Asap3 (ArfGAP with SH3 domain, ankyrin repeat and PH domain 3): is active in, IBA | located in, ISS; IEA; ISO
- Cyfip1 (cytoplasmic FMR1 interacting protein 1): located in, ISS; IEA
- Rab34 (RAB34, member RAS oncogene family): located in, IDA PMID:12446704
- Inpp5j (inositol polyphosphate 5-phosphatase J): is active in, IBA | located in, ISO; IEA; ISO PMID:12536145
- Dbnl (drebrin-like): located in, IDA PMID:12913069; IEA
- Rdx (radixin): located in, IDA PMID:9563848
- Actn1 (actinin, alpha 1): located in, IDA PMID:17298598; IEA; ISO
- Sh2b2 (SH2B adaptor protein 2): located in, IDA PMID:15946664
- Trpm7 (transient receptor potential cation channel, subfamily M, member 7): located in, IDA PMID:16407977
- Scimp (SLP adaptor and CSK interacting membrane protein): colocalizes with, IMP PMID:28098138 | located in, IEA
- Arap3 (ArfGAP with RhoGAP domain, ankyrin repeat and PH domain 3): located in, IDA PMID:15546919; IEA
- Fgd1 (FYVE, RhoGEF and PH domain containing 1): located in, IDA PMID:12913069; IEA
- Arhgap18 (Rho GTPase activating protein 18): located in, ISO | part of, IEA
- Tmem87a (transmembrane protein 87A): located in, IEA; ISO; ISS
- Mkln1 (muskelin 1, intracellular mediator containing kelch motifs): located in, IDA PMID:9724633; IEA
- Tnfrsf12a (tumor necrosis factor receptor superfamily, member 12a): located in, IDA PMID:14573547

Genes annotated directly: located in, IEA (20):
Wipf1, Rab22a, Psd, Nherf1, Tlr4, Clip1, Klhl2, Mefv, Baiap2, Snx9, Itgb1, Klhl41, Capg, Pip5k1a, Snx5, Arap1, Tln2, C2cd5, Arhgef7, Samsn1

Genes annotated directly: located in, ISO (7):
Anxa2, Cyth2, Gnas, Gsn, Myo5a, Pecam1, Tmod3

Genes annotated directly: located in, ISO; IEA (5):
Abl1, Actr3, Acap2, Amot, Myo10

Genes annotated directly: located in, ISS; IEA; ISO (9):
- Carmil2 (capping protein regulator and myosin 1 linker 2)
- Kif18a (kinesin family member 18A)
- Mtm1 (X-linked myotubular myopathy gene 1)
- Myh9 (myosin, heavy polypeptide 9, non-muscle)
- Nme2 (NME/NM23 nucleoside diphosphate kinase 2)
- Plcg1 (phospholipase C, gamma 1)
- Podxl (podocalyxin-like)
- Rab40b (Rab40B, member RAS oncogene family)
- Vil1 (villin 1)

Genes annotated directly: located in, IEA; ISO (14):
Iqgap1, Inpp5e, Cdk6, Arfip2, Myadm, Ptk6, S100a11, Knstrn, Ezr, Mtmr14, Palld, Cd2ap, S100b, S100a6

Further genes annotated to more specific terms (83):
Fap, Ptprj, Myo1c, Kcnn4, Synj2, Psd2, Spry2, Cdc37, Rhoa, Fermt1, Tescl, Rasgrp2, Arpc2, Nme1, Sntg1, Epha2, Cfl1, Tpm1, Tirap, Plcg2, Sh3bgrl3, Mtmr9, Itga5, Cdkl5, Cib1,
Pacsin1, Plek, Fgr, Trpv4, Ksr1, Map2, Fgd5, Sh3yl1, Psd3, Bmx, Apc, Hip1r, Fam107a, Pdxp, Aif1l, Eps8, Mtmr6, Them4, Dlc1, Arf4, Itgav, Itgb3, Abca7, Jcad, Spry4,
Tiam1, Kank1, Epb41l5, Wwc1, Erbb2, Plekho1, Akt2, Twf1, Eps8l3, Pla2g4f, Rigi, Adam17, Rps3, Diaph1, Sh2d3c, Eef1a1, Clasp2, Ptprz1, Ppp1r9b, Rac1, Arhgef2, Pacsin2, Egfr, Src, Macf1,
Arhgap45, Coro1c, Plekha1, Pde9a, Dnm2, Pip5k1c, Psd4, Spata13
